Organism: Bos taurus
Source: Gene Ontology annotations
Aspect: molecular function
Evidence codes: IBA biological aspect of ancestor; IEA electronic annotation; ISS sequence or structural similarity

Genes annotated directly (3):
- ART1 (ADP-ribosyltransferase 1): enables, IBA; IEA
- PARP1 (poly(ADP-ribose) polymerase 1): enables, IEA; ISS; IBA
- SIRT4 (sirtuin 4): enables, ISS; IBA; IEA

Genes annotated directly: enables, IEA (6):
- PARP6 (poly(ADP-ribose) polymerase family member 6)
- PARP16 (poly(ADP-ribose) polymerase family member 16)
- PARP3 (poly(ADP-ribose) polymerase family member 3)
- SIRT2 (sirtuin 2)
- PARP4 (poly(ADP-ribose) polymerase family member 4)
- ZC3HAV1 (zinc finger CCCH-type containing, antiviral 1)

Genes annotated directly: enables, IBA (5):
A0A3Q1MZC4, ART3, E1BAP6, E1BI74, LOC618664

Genes annotated directly: enables, IEA; IBA (10):
- PARP10 (poly(ADP-ribose) polymerase family member 10)
- PARP11 (poly(ADP-ribose) polymerase family member 11)
- PARP12 (poly(ADP-ribose) polymerase family member 12)
- PARP14 (poly(ADP-ribose) polymerase family member 14)
- PARP2 (poly(ADP-ribose) polymerase 2)
- PARP8 (poly(ADP-ribose) polymerase family member 8)
- PARP9 (poly(ADP-ribose) polymerase family member 9)
- TIPARP (TCDD inducible poly(ADP-ribose) polymerase)
- TNKS (tankyrase)
- TNKS2 (tankyrase 2)

GO term: NAD+ poly-ADP-ribosyltransferase activity
Catalysis of the reaction: NAD+ + (ADP-D-ribosyl)(n)-acceptor = nicotinamide + (ADP-D-ribosyl)(n+1)-acceptor.
Identifier: GO:0003950
Synonyms: NAD ADP-ribosyltransferase activity
Parent terms: is a pentosyltransferase activity
